Gene set: Human papillomavirus type 39 E1 (gene: E1)
Species: Homo sapiens
Database: Enrichr library Virus-Host PPI P-HIPSTer 2020
Set type: human proteins that interact, or are predicted to interact, with a virus or viral protein
Resource: http://phipster.org/

Genes (10):
- CSNK2A1 (casein kinase 2 alpha 1)
- CTNNB1 (catenin beta 1)
- ELAVL1 (ELAV like RNA binding protein 1)
- ESR1 (estrogen receptor 1)
- GRB2 (growth factor receptor bound protein 2)
- TERF2 (telomeric repeat binding factor 2)
- YWHAE (tyrosine 3-monooxygenase/tryptophan 5-monooxygenase activation protein epsilon)
- YWHAG (tyrosine 3-monooxygenase/tryptophan 5-monooxygenase activation protein gamma)
- YWHAQ (tyrosine 3-monooxygenase/tryptophan 5-monooxygenase activation protein theta)
- YWHAZ (tyrosine 3-monooxygenase/tryptophan 5-monooxygenase activation protein zeta)
